# spastic tetraplegia, thin corpus callosum, and progressive microcephaly

Organism: Danio rerio
Source: Alliance of Genome Resources disease annotations
Evidence codes: IEA electronic annotation

An autosomal recessive intellectual developmental disorder characterized by neonatal or infantile onset of spastic tetraplegia, thin corpus callosum, progressive microcephaly, and severely impaired global development that has material basis in homozygous or compound heterozygous mutation in the SLC1A4 gene on chromosome 2p14.

Associated genes (1):
- slc1a4 (solute carrier family 1 member 4): implicated via orthology, IEA based on SLC1A4 (Hsa), Slc1a4 (Mmu)

Identifier: DOID:0070537
Synonyms: SLC1A4-related condition; SPASTIC TETRAPLEGIA-THIN CORPUS CALLOSUM-PROGRESSIVE POSTNATAL MICROCEPHALY SYNDROME; SPATCCM
Parent terms: is a autosomal recessive intellectual developmental disorder; is a microcephaly; is a hereditary spastic paraplegia; is a Agenesis of Corpus Callosum
